GO term: rDNA binding
Species: Arabidopsis thaliana
Database: Gene Ontology annotations
Description: Binding to a DNA sequence encoding a ribosomal RNA.
Identifier: GO:0000182
Synonyms: ribosomal DNA binding
Parent terms: is a sequence-specific double-stranded DNA binding
Child terms with annotated genes: 5S rDNA binding (2)
Aspect: molecular function
Evidence codes: IDA direct assay

Genes annotated directly (1):
- PBRP (plant-specific TFIIB-related protein): enables, IDA PMID:18668124

Further genes annotated to more specific terms (2):
AT1G19485, TFIIIA
